Set: microtubule polymerization or depolymerization (GO:0031109)
Species: Caenorhabditis elegans
Database: WormEnrichr library GO Biological Process AutoRIF Predicted zscore
Set type: genes predicted for the term from their co-expression with genes already linked to it

Genes (200):
unc-5, pbrm-1, cyk-1, snx-27, unc-33, syd-1, madd-2, baz-2, F53B3.5, sma-1, sup-37, Y39G10AR.11, daf-1, pis-1, arrd-4, rpi-2, syg-2, ceh-6, C06B8.7, gex-2, rin-1, gpb-1, sdn-1, spc-1, set-16,
pac-1, vab-1, cbp-1, magi-1, C16H3.3, nosr-1, elks-1, src-1, jac-1, mep-1, mtm-3, spat-3, Y50D7A.8, lst-6, din-1, spk-1, lrch-1, lron-11, W03G11.4, unc-16, plx-2, lgl-1, zoo-1, ceh-20, egl-27,
efn-4, miz-1, swsn-1, pqn-80, cdc-25.2, cdh-4, mbk-2, unc-73, Y54G2A.26, pkn-1, dgn-1, dip-2, mig-38, sor-1, mapk-15, egl-30, max-1, unc-34, jip-1, sur-2, Y43F8C.3, syg-1, ncam-1, syd-2, plx-1,
B0198.3, dpy-27, klc-2, rga-9, zfp-1, K10C3.4, Y73F8A.5, unc-70, frl-1, csk-1, toe-4, wnk-1, kal-1, ama-1, hmp-1, unc-40, F07C6.4, ptrg-1, grdn-1, unc-119, let-711, nlr-1, tam-1, let-526, cam-1,
ced-11, coh-1, attf-3, aex-3, hmr-1, unc-71, Y64G10A.7, unc-84, crb-1, T09B4.5, pqn-87, K09F5.6, ehs-1, daf-19, ain-2, sax-3, scc-3, gei-4, chd-7, let-418, toca-1, tol-1, apa-2, lin-17, ldb-1,
R04E5.8, phkb-1, spdl-1, Y75B8A.13, ceh-44, rpm-1, mrck-1, rig-4, ztf-6, mel-11, dlg-1, lat-1, ddr-2, F47G4.4, osm-1, gogo-1, fmi-1, igcm-3, unc-2, sup-26, cnt-2, fzr-1, grk-1, epc-1, mig-13,
ZK287.1, T04C9.1, afd-1, nurf-1, cls-3, fmil-1, lin-13, ptp-3, rho-1, hrpr-1, apb-1, ssl-1, mab-20, snrp-200, F33G12.6, bet-2, tsct-2, ceh-58, sam-10, hst-3.2, F20C5.6, chd-3, ten-1, zag-1, set-26,
wdfy-3, F26F12.3, vps-50, dpy-21, gei-8, pqn-41, bug-1, lin-59, osg-1, sax-7, unc-79, set-19, skr-21, nsf-1, nhl-2, F46H5.4, anoh-2, nhl-3, sma-9, unc-44, tres-1, hmp-2, ebax-1, jmjd-3.1, unc-26
